Organism: Saccharomyces cerevisiae S288C
Source: Saccharomyces Genome Database phenotype annotations

Genes whose perturbation gives this phenotype (1):
- CDC42 (Rho family GTPase CDC42): conditional, classical genetics, derepressing conditions, random budding pattern in ~75% of cells PMID:2164028; conditional, homozygous diploid, derepressing conditions, random budding pattern in ~75% of cells PMID:2164028

Phenotype: budding pattern: abnormal (galactose)
Parent terms: is a budding pattern: abnormal
